# four-way junction helicase activity

Organism: Macaca mulatta
Source: Gene Ontology annotations
Aspect: molecular function
Evidence codes: IBA biological aspect of ancestor; IEA electronic annotation

Unwinding a DNA helix of DNA containing four-way junctions, including Holliday junctions, driven by ATP hydrolysis.

Genes annotated directly (2):
- WRN (WRN RecQ like helicase): enables, IBA; IEA
- BLM (BLM RecQ like helicase): enables, IBA; IEA

Genes annotated directly: enables, IBA (4):
- FANCM (FA complementation group M)
- RECQL (RecQ like helicase)
- RECQL5 (RecQ like helicase 5)
- SMARCAL1 (SWI/SNF related, matrix associated, actin dependent regulator of chromatin, subfamily a like 1)

Identifier: GO:0009378
Synonyms: ATP-dependent four-way junction DNA helicase activity; ATP-dependent four-way junction helicase activity
Parent terms: is a DNA helicase activity
